# cone-rod dystrophy 15

Organism: Drosophila melanogaster
Source: Alliance of Genome Resources disease annotations
Evidence codes: IEA electronic annotation

A cone-rod dystrophy that has material basis in homozygous mutation in the CDHR1 gene on chromosome 10q23.

Associated genes (2):
- Cad74A (Cadherin 74A): implicated via orthology, IEA based on CDHR1 (Hsa)
- Cad86C (Cadherin 86C): implicated via orthology, IEA based on CDHR1 (Hsa)

Identifier: DOID:0111021
Synonyms: CORD15
Parent terms: is a cone-rod dystrophy
